Organism: Homo sapiens
Source: Harmonizome dataset Allen Brain Atlas Adult Human Brain Tissue Gene Expression Profiles
Set type: tissue
Association: gene-tissue associations by differential expression of gene across tissues
Measurement: gene expression by microarray

High expression (634):
C1orf94 FOXB2 PRR15 FZD9 COL6A5 HES4 CREB3L3 CMTR1 NMU OR4K2 NMBR C8orf33 DEFA5 CHST2 KLHL41 HMGCL OR8U9 TMEM41A QPCTL TMEM214 NTS AKR1C3 CDPF1 CHST10 CYB561A3
OTOS SRM VARS1 LRRC15 SLITRK6 CDH6 SLC7A3 GDF10 OR6N2 FLJ38379 METRNL PNPLA5 ADGRG6 NSDHL MYOZ2 MED19 AKR1C1 SLC8A3 CCDC68 ABCB10 UPRT PITPNM1 JPH2 ERG28 RNF220
KRT32 ATP2C1 GRIN2D OPRL1 MRPS2 CHAC1 HOXC5 ANKRD7 ZFP64 INPP5K NUP62CL SYNGR3 HABP2 GORASP2 TBK1 LCNL1 GTF2IRD1 KLK10 ASMTL MLYCD TMUB1 QRFP TESK1 EAF1 TCF7L2
LOC440434 SLC22A6 AKIP1 RBPMS2 CYP27C1 AKR1C4 NXPH1 KRTAP19-1 PDCD1 CRYGD ADAMTSL1 MCUB SHPK WNT2 TRPC2 PPY2P EPHA8 ARID5B STYXL1 AFAP1-AS1 RRAGA BLTP2 ATP13A2 CALML3 KRTAP13-1
FEN1 AQP10 GPA33 ANGPTL6 CRB3 PRMT6 ZNF114 MDFIC DHRS11 WLS CA12 EVI5L ZNF423 CTRB1 OR2T4 HCN3 CFAP61 LSM4 USP5 BTBD19 IPPK ASPM SPDYE2 TRIM40 XYLT2
BIN3-IT1 CTU1 ENPP1 LOC100294391 ACTA1 CHRNA4 TMEM132C TP73 CYP4F35P FOXP2 IGFN1 SMCO2 SLC35C1 RGS16 NTNG1 DUS2 PAMR1 PAX9 OPRD1 INSYN1 PFKL ASIC4 FUT8-AS1 CARD11 FAM20A
TOMM40 KRT9 PBX4 PTPN3 MYEOV EGFEM1P RP1L1 HBG1 LOC644135 HBG2 WNT3 TMEM101 DRC1 LRRC55 LRRC74BNL GRAMD2A EML4 RTP2 CYLD TXLNG ATP6V0B TINCR KCNA5 AIRE CNTN4
MATN3 CORO1B TM7SF2 E2F7 STARD4 TRPT1 TRUB2 TRIM49B ASPG ROPN1 ZNF860 TP53I3 ZAP70 OR10A2 STXBP6 HPD SLC4A3 PDGFRL STPG1 RDH12 COPE PDE5A LHX9 LOC342541 DLEU7
DLK2 AIFM3 ACAT2 ZNF449 PSMA7 LOC100130987 VCX DOK1 PLEKHJ1 TMPRSS15 GALNT14 CPNE7 REEP5 LINC00479 ACOT7 ID3 EFNA2 FZD4 RBBP9 LOC440792 TMEM50B OVOS1P SLC27A4 VOPP1 FRAS1
MRPL3 MCCD1 AMOTL1 GEMIN6 TAFA4 ARFGAP2 RAB4A OXER1 NPHS2 MYL2 ZNF319 C1QTNF1 MARCHF3 PNPLA6 FBLN5 HRH3 FERMT3 CHPF2 BEST2 OTX1 AP1M1 BLVRA ACSL3 S100A14 ARHGEF11
CALB2 GPR31 KRTAP10-11 MUC3A TRUB1 CLUH SNX20 VANGL1 GPR4 FDPS HPGD RIPPLY1 MCF2 PRXL2A AIRIM LMO1 IL4I1 UPB1 EGFLAM AP3S2 RRM2 MAT1A LRTM2 RASSF3 CCDC163
PREPL DQX1 NEK11 OR7A10 KIRREL3 SHOX2 PTRH2 VPS9D1 SEMA3E SLAMF1 SLC2A6 OR2H2 GALM RHPN1 GAREM2 ZFHX4 SPHAR SVIL ANKRD34C SEZ6L SLC25A48 QRFPR DUXA ARMC5 TAF6L
TUBG1 TSGA13 IHH LYPD6B DAG1 TBXAS1 MTOR OR8S1 ZFHX3 TSPAN12 NFE2 RGS8 NXPH2 PRSS23 RNPS1 KIFC3 GPR78 WNT3A NLN BSG CEP70 ASAP1 PRKAR1A SLC35D1 VAV3
LOC344967 KRTAP5-2 OC90 ADCY7 HTR7 OXLD1 TLK1 TEX264 ZNF396 B3GLCT TRPC6 NKD1 ZNF648 OLFM2 DERL3 AMIGO3 PSEN2 HGS DPYS OR6Q1 OR1S1 TUBB7P SH3KBP1 NEXN SBF1
KRTAP19-5 PDK3 TMEM100 HINT2 GATA3 ISG15 CTSD PLEKHG4B OR7G1 CD247 OR5A1 ADCYAP1 CLMN PALM2AKAP2 RANBP3 DMBX1 ZNF467 CLTCL1 IDI1 SP5 MBOAT7 FBXO15 DNAAF1 KIR3DL1 PEBP1
CFL1P1 GSC2 TTN CXCL1 TIPE2 VGLL3 NPR1 DPM2 SOX14 RETREG1 PTP4A3 KRTAP10-2 PROX1 LEF1 TTC38 RTL8C PSKH2 PYY SCARF1 CASK DMRTA1 LHFPL3 ANKRD2 KCNK2 CELF2
TAC4 DIPK1B NMT2 PPP1R11 HSD17B14 GUCY1A1 KIAA0319 BSCL2 LOC441052 BAHD1 SYNDIG1L ARTN MATN1 GSR SLC19A1 GPR68 OR2AG2 KRTAP23-1 FAM20C NAP1L4 KCTD17 TRAPPC1 CTSC LYPD1 C16orf54
EEA1 RTCA QTGAL CDC42 LYPD6 PRKG2 MARVELD3 TUBA1B DCAF12L2 TSHB MAPKAPK3 FCHSD2 BMP3 WAS FAM110A OR2A12 IRX1 ASB10 LOC284600 ABHD11 SHH CXCR5 LOC440292 MTSS2 TUBB3
PEPD MMP15 OSBPL5 RTL8A PLAC8 DEFB1 PCP4 FLJ45248 GABRE F2RL2 UBL4B GPR85 LOC729739 CTSG KIRREL3-AS3 GSS UNC5B-AS1 GGH FOXM1 TPD52 PEMT WDR7 HEBP2 OR10G8 PCOLCE2
GJD3 MNX1 HCFC1R1 FGFR4 POR SPHK1 OR10G3 CPLX3 TUBB8 RTP5 RABAC1 SLC16A14 PARM1 TMEM187 MAP4 PLCXD2 RAB3A PRSS42P FAM43B CITED2 TEDC2 TOX3 SEMA4G PCDHA3 CACNA1G
CFL1 RAB3C ACTG1P4 FEV ACSM2B MECOM TIMM50 SAMD5 CIT OR5F1 RDH11 MRC2 LOC650157 NTF4 GAS2L2 LOC388849 DTD1 GABBR1 FAM201A SLC25A3 KRTAP11-1 SEMA4B NR1H2 RBM19 TSR1
MIMS2 ZC3H12D MAK16 AQP5 AGMO TUBB4B KRTAP1-4 EIF3IP1 C4BPA RGS19 ST8SIA6 C22orf15 ATP6AP2 CR2 CT55 ERO1A OR10H1 IL10RB RPL34-DT GALNTL6 SUMO3 DTNBP1 SULF1 PCTP EPHX3
IL21R RHEB LINC00847 JMJD4 OR2T6 GLI2 PLOD1 PRKCH GAB4 APOL4 HMGCS1 CLEC10A ASCL2 TMEM134 IMPG2 TRIM10 MAP1S SLC24A3 ARSF PRR13 INHBE BARX1 HDAC5 PWWP2B SOX11
MMUT ABTB3 LOC729887 SLC23A2 LOC148413 IGSF6 IL18BP ABCC11 SRP14P1 CRACR2A TRIM29 HAND1 SPDYC HSD17B8 CTSH TMEM97 GNL3 HOXD11 LOC100129455 BARD1 EMP2 AKNA BSPRY SMCO3 SEC24C
KLK4 CD81 SCP2D1-AS1 GPX4 SPINK2 SNX7 CST7 CTIF TEX38 B3GALT4 GIPC1 CRYZ BPIFB3 MYO1B HBA2 LOC375196 INPP4B CASQ2 OR1I1 GPR45 TNFAIP2 TFE3 CSTPP1 HPS1 RTTN
FCHSD1 SLC35B1 DNAH5 LOC729313 GLI3 RUSC1-AS1 DBNDD1 HBB TMC4

Low expression (812):
CCDC59, EXT1, EDRF1, CNOT6L, NOS1, YIPF7, SNED1, DTL, NKAP, AMZ2P1, CYTH3, FSD2, WDHD1, SAAL1, ACTR5, STAG3L4, NSL1, PRSS33, KLRB1, CST6, SPEN, CTAGE9, CARNMT1, ATG14, WDPCP,
LIPT1, OTOGL, CHCHD7, FRMD3, UTP6, WNK3, KRTAP5-4, HERC4, SLC35A3, SPATA24, EMILIN3, LRRC42, NUFIP1, MTMR12, MCM8, LTO1, CDAN1, TTTY4B, LMNB1, RNF148, ANO1, AP3M1, TMA16, TDRD1, FASTKD1,
USP30, MPHOSPH9, TRPM7, MAF, NUMB, FATE1, VHLL, PHC3, GAB3, HNRNPU, CASP6, SF3B1, C3orf62, SLC47A1, GGPS1, GPR174, SMG1P1, CXCL11, SLF2, ADAM22, SETX, PLGLB1, MKX, LINC02078, IRS1,
ENO4, JAK2, GTPBP8, RAD18, ZNF654, MRE11, ANKAR, ZNF669, ZSCAN31, PMS2P10, KLHL28, ZBED4, PCDHGB8P, SYF2, CTNNAL1, CDC5L, UBXN7, KDM1B, ODF4, CPSF1, KIF24, SHBG, GMCL2, MGC27382, HCRTR2,
LAX1, LOC100049716, MRS2, PLK4, ABHD10, CRPPA, LINC01347, LYAR, GUCY2F, SIAH3, SAMHD1, PHTF2, KDM4C, ARL5B, PCIF1, NBN, SLC35B3, UBA6, PHF21A, PMS2, AURKA, NBPF4, SCAND2P, SMG1P5, ATXN2,
PPP1R1C, FRMD6, SERTAD2, PUS10, CFAP96, USP28, ETNK1, SMPD2, EIF4E3, ADCK1, YTHDC2, URB1, TENT2, TMEM74, RBL2, NR4A2, CEP78, CGRRF1, PIAS1, EXO1, ROR1, MTR, SLED1, FLJ12825, GPR15,
AKAP8, PLGRKT, PIGG, ZBTB40, PCDHGB3, IAH1, CEMIP, MEF2D, LOXL3, PRPF18, MFF, SPAG6, MIX23, MAML3, DSCC1, PNO1, RPRD1B, TTI1, GTF2H4, SNX13, P4HA3, AGRP, MED6, VMA12, ZBTB2,
DESI2, RYR2, NUP54, PTPN1, WNK4, FAM157A, AHSG, SYNE2, ZFP30, WRN, LAMC1, SIRAL1, MED21, GPR132, TMLHE, GPNMB, AOX1, AREG, KBTBD8, COMMD2, TNFRSF10C, PHAF1, STRADB, TFAMP1, PMS2P2,
ANKLE2, ZNF514, CEP57L1, ASB7, KRT1, GJD2, AOC2, NOX4, OXNAD1, MBL1P, RSRP1, ARHGAP29, TRIM26, KAT6B, CYB5D1, RRH, NAF1, PRPF39, MARS2, RBM17, CFAP44, ZNF302, RAB27A, HOXB6, KRIT1,
TET3, POLN, PAOX, GTF2E1, WDR27, CCDC150, EID3, FGF5, TBC1D23, ELF2, CYSLTR1, PPWD1, RFC5, LOC100132147, EIF4EBP1, LRBA, ERCC6L2-AS1, MSL3B, OR2L8, ARGLU1, DPY19L3, FAM193A, CYP3A7, ALMS1P1, ANKRD28,
PCDHGA4, HBS1L, GABPB1-AS1, PCGF6, CCDC47, CHRNE, NNAT, SNIP1, CDYL, TTLL5, EXPH5, FSAF1, ECPAS, DNASE1, STIM2, SH3YL1, MRPL44, RCBTB2, MYO5C, ARMC7, FOXP4, JMY, LOC100288367, PKN2, HDDC2,
HSPBAP1, LOC100131510, GOSR1, LOC644662, SEPSECS, ABHD18, GTF2H5, HACD2, UNK, CD8A, MICU2, PSG11, SLC35F3, PABPC4, FBXW12, NAB1, SMURF2, ZFAT, ILKAP, ZNF407, UTP14A, AGBL3, TBC1D28, KLC3, ERAP1,
TINAG, C1orf159, ZNF562, USP10, BACH2, FBXL3, CPEB4, CTAGE6, AGO1, FAM13A, ZNF548, FIRRE, CA3, PUM3, RNF10, CCNL1, YY1AP1, MMP16, THOC1, ATF7, KLRA1P, PGBD3, TRMT2B, STK4, DLG1,
ZNF778, LYG1, KNTC1, BBS9, USP39, LOC100128174, KDF1, RNF170, RFWD3, SLC35E4, DNMT3A, TTK, CMTM8, BLOC1S5, TNFSF13B, GOLGA6L1, NCR3, DNAJB11, LINS1, MTIF3, PPP1R16B, RBFA, TYW5, CHD1, ACR,
CDK13, SERTAD4, STAMBPL1, ERCC8, METTL16, CYP2E1, MLLT10, IFNAR2, TRAPPC9, LINC01341, TTLL11, CCDC13, CYP26B1, ANPEP, LOC100190986, OR2G6, ZNF318, SCN10A, GSTA5, NPVF, GTF2B, SLC7A2, EBAG9, CTAGE15, LOC114224,
ACP1, ZRANB1, N4BP2L2, ATP11B, ST3GAL1, ELAC1, DTWD2, FLJ44635, ZBTB39, COL22A1, HSPB7, ZWILCH, SPARCL1, CRNKL1, MALT1, DUXAP10, ZC3H14, KCNMB3, PLCG1, C10orf67, PRPF4, ALDH3A2, DGKG, HCCS, IDE,
ZAR1L, PHF10, TNNC2, ANO8, TRAM2, TRIM46, LRRC37A3, GALNT3, CCDC149, LEKR1, METAP1, LOC729409, AP4S1, ZKSCAN8P1, ZNF740, CHFR, VAX1, CCND3, ADAM9, MOV10L1, TAF1A, ARHGAP22, ZXDA, SPATA1, SEC14L1,
SLC25A51P1, C5, NFX1, PES1, ARHGAP11B, TRMT10B, ZNF135, MSI2, POT1, CA9, PRR14L, UTP3, POLH, AFAP1L2, ZNF239, FBXL12, EIF3E, MICB, LCE3B, OR8B12, SLC22A9, A1BG, LOC284825, SLIRP-OT1, R3HCC1L,
PDCD7, MAGOHB, IL17RA, VLDLR, RILPL1, SMCHD1, CEP152, RBM48, SETD4, MGME1, ZMYM5, DACH1, KRT83, DNAJC28, GID4, PRKAR2A, RUBCNL, ERLEC1P1, ZRANB2, C2orf42, CRLF1, ZNF273, NPTX1, RNF121, TCHP,
OXSR1, GANC, TAS2R45, SVBP, MCMDC2, LCLAT1, FKBP11, KANSL2, GRIN2C, PELI1, ST3GAL6, KCNK1, MAP3K4, ZCWPW1, HMCES, PIP5K1B, TRMT6, HECW2, ANKRD36BP1, SMIM19, KLHDC1, SPATA32, ZNF304, ERH, PMM2,
ELK4, PTPN9, XPO7, BAIAP2-DT, LOC401131, KCNG1, USP25, ZNF280C, ZNF717, ODAD2, NFIB, STX12, MTBP, USP36, LIN54, VNN2, AMMECR1, RAD52, FAAP24, C9orf152, TRIM52, RPS24, CNEP1R1, STAC2, LOXHD1,
NUDT6, CRYZL1, GOLGA5, XPO1, UBA5, BCAR1, WNT7A, C6orf141, LRCH3, SARM1, TRMT61B, RGL1, RGPD4, PI4K2B, GPHB5, WHAMMP3, SCYL3, LOC150776, ABCC5, XPNPEP3, ZNF267, PABPC1L, NOL10, G2E3, AP1S2,
PRXL2C, S100A9, SEC24D, ALMS1, RIF1, RMND5A, ZNF705A, PIGB, GYPB, SF3A3, ALG10, LRRC9, PDIA5, EMSY, CTAGE4, OXSM, GYS1, SKIC3, CLEC1A, HAUS1, NUCLEOLIN, SNRPGP15, RIPOR2, ZNF776, TMEM184B,
CD93, COL3A1, RPS20, MBTD1, MTPAP, NCAPG2, TFAM, TRHDE, CD177, TASOR, HERPUD2, SYNCRIP, MBNL2, SUSD6, ZNF543, OSTF1, TARP, SSH1, FAM226A, MPP4, ARL17A, ZNF140, ADAMTS16, KARS1, PKP3,
E2F6, AQP4-AS1, TMEM43, INTS6L, SAMD12, STX6, FGD6, ZNF623, CYSLTR2, ERICH4, ATP6V0A2, PLAG1, RFC3, COPZ1, VIT, EXOC4, ARHGAP15, DENND4A, DGKD, GMCL1, FLJ37035, ZFY, LSM1, DEFB129, ICE2,
FER, MRPS11, DENND11, SIRPD, SBNO1, CYP26A1, ECD, CXCL8, RBBP7, CUZD1, HOXA2, CEMIP2, B3GALT1, CEP192, SLC71A2, ALPK1, ANAPC10, RAB23, CDRT4, KLHL31, OR4N3P, LY6G5B, KRTCAP3, UTP15, RBMX,
H2BC18, MIA2, HAUS7, MKLN1, DMAC1, SIX4, DCAF1, TCF4, OR2AK2, LOC100240734, LYZL4, CEP72, GEN1, LOC389765, FLJ45513, IER3IP1, ARIH1, ZNF189, GALNT1, GNMT, RMC1, LOC442572, FKBP7, NKAPL, TPT1P9,
STX10, LOC729603, RBBP8, TSTD2, KIAA1614, COX20, TYW1B, FBXW2, PTTG2, CSNK1G1, GSTCD, CA13, PRKDC, GNAI3, ORC5, GNPTAB, NHLRC3, VSIG10, VN1R1, NUP88, LYST, ATG16L1, RPF1, ALG13, LOC401127,
ZNF418, KLHL18, HSPB9, ZNF767P, PTPRB, POC5, ZNF597, LGI2, KCNJ4, MXD1, COMMD3, PAN3, FGF10, ST7L, TRIP4, LOC100288893, RAD54L, BTNL2, MEIG1, NOVA1, KMT2E, DKFZP434F142, OR2L3, TGDS, CDKL4,
ADGRV1, YY1P2, ACTN2, LMBRD1, HMGXB4, TRAF3, DAAM1, VWA2, ZNF235, TTLL4, HDAC4, LOC100147773, ONECUT2, FBXO46, NEK2, TMEM39A, SMC4, PKP2, TSEN2, DIPK2A, ZNF536, ZNF674, UNC13B, ANK3, LXN,
ZNF124, PPARG, ZSCAN16, FIRRM, NVL, LOC100289026, MLXIP, PPP2R5C, SESN1, TM6SF1, SEC23IP, RPS25, YTHDF1, LOC100287049, AFAP1, CCZ1B, GLT8D1, MED30, MYC, KCTD8, TG, LOC389831, CCDC183, DOP1A, EXO5,
FLJ42627, HMGB2, MAP3K13, BRAF, ZNF461, LYSMD3, RBBP5, WDR55, MAP2K5, RBM14, ZNF587, MPPED2, TSLIG3C, PDK1, SRPX2, POTEM, HELLS, INTS3, ZCCHC9, ZNF354B, DFFB, PCDHB1, FASTKD3, CRTC3, THUMPD3,
PTGS1, NLRP4, DENND2C, OSER1, HILPDA, LRRC52, ZNF770, DPY19L2, RUMY4, BORA, ASB5, SMG1P7

Gene list: posterior group of nuclei, right
